Organism: Arabidopsis thaliana
Source: Gene Ontology annotations
Aspect: biological process
Evidence codes: IEA electronic annotation

Genes annotated directly: involved in, IEA (142):
2-Cys Prx B, ABCI4, ABCI5, ALPHA DOX2, ANNAT1, APX1, APX2, APX3, APX5, APX6, AT1G05240, AT1G05250, AT1G14550, AT1G19230, AT1G19550, AT1G24110, AT1G30870, AT1G34510, AT1G44970, AT1G49570, AT1G60420, AT1G60740, AT1G65820, AT1G65990, AT1G68850,
AT1G71695, AT1G77100, AT2G07773, AT2G18140, AT2G18150, AT2G18980, AT2G22420, AT2G24800, AT2G34060, AT2G35380, AT2G37130, AT2G38380, AT2G38390, AT2G39040, AT2G41480, AT2G43480, AT3G01190, AT3G03670, AT3G11630, AT3G17070, AT3G21770, AT3G28200, AT3G32980, AT3G42570, AT3G45810,
AT3G49960, AT3G50990, AT3G52960, AT4G08780, AT4G11230, AT4G11290, AT4G16270, AT4G17690, AT4G25090, AT4G25980, AT4G26010, AT4G30170, AT4G31240, AT4G31760, AT4G33420, AT4G33870, AT4G36430, AT4G37520, AT4G37530, AT5G06730, AT5G14130, AT5G15180, AT5G17820, AT5G19880, AT5G19890,
AT5G24070, AT5G36270, AT5G39580, AT5G40150, AT5G47000, AT5G51890, AT5G58390, AT5G58400, AT5G60010, AT5G64100, AT5G64110, AT5G64120, AT5G66390, AtMg00910, CAT1, CAT2, CAT3, ccsA, CM1, DHAR1, DHAR2, DHAR3, DOX1, GPX1, GPX2,
GPX3, GPX4, GPX5, GPX6, GPX7, GPX8, GR, GR1, GrxC5, GSTF9, LSU1, LSU2, LSU3, LSU4, PA2, PAP17, PAP26, PER1, PER4, PER64, Prx37, PRX52, PRXCA, PRXCB, PRXIIF,
PRXQ, PRXR1, RBOH F, RBOHA, RBOHB, RBOHD, RCI3, RHD2, RHS18, RHS19, SAPX, SELT, SRX, TAPX, TL29, TPX1, TPX2

Further genes annotated to more specific terms (16):
AT2G46320, AT3G56350, AT4G13540, CCS, CSD1, CSD2, CSD3, FSD1, FSD2, FSD3, MSD1, MTM1, NTRA, NTRB, NTRC, PAP1

GO term: cellular oxidant detoxification
Any process carried out at the cellular level that reduces or removes the toxicity superoxide radicals or hydrogen peroxide.
Identifier: GO:0098869
Parent terms: is a cellular detoxification
Child terms with annotated genes: removal of superoxide radicals (15); cellular detoxification of hydrogen peroxide (1)
